Phenotype: resistance to chemicals: normal (micafungin)
Species: Candida albicans SC5314
Database: Candida Genome Database phenotype annotations
Parent terms: is a resistance to chemicals: normal

Genes whose perturbation gives this phenotype (1):
- UTR2 (Utr2p): null, homozygous diploid, classical genetics PMID:15042589
